Organism: Homo sapiens
Source: Enrichr library Rare Diseases AutoRIF Gene Lists
Set type: genes associated with a disease
Resource: https://amp.pharm.mssm.edu/geneshot/

Genes (26):
ELP1, G6PC1, G6PC2, G6PC3, G6PD, GAA, GLA, HNF1A, HNF1B, IL33R, INS, IRS1, LOX, NCOA2, NMB, PMM2, RARA, SCGB3A2, SLC37A1, SLC37A2, SLC37A3, SLC37A4, SLC3A1, SPX, SRC,
TGFB1

Set: Glycogen storage disease type 1A
